Organism: Homo sapiens
Source: DSigDB
Evidence: approved drug, ChEMBL activity

Targets (5):
- ALDH1A1 (aldehyde dehydrogenase 1 family member A1): Potency 44.7 nM; Potency 794.3 nM
- EHMT2 (euchromatic histone lysine methyltransferase 2): Potency 10000.0 nM
- GMNN (geminin DNA replication inhibitor): Potency 10322.5 nM; Potency 16360.1 nM
- THRB (thyroid hormone receptor beta): Potency 2511.9 nM; Potency 5011.9 nM
- VDR (vitamin D receptor): Potency 4466.8 nM

Compound: Dyclonine hydrochloride
